# hsa-miR-4524a-3p

Organism: Homo sapiens
Source: DIANA-TarBase v9

Targets supported by HITS-CLIP (371):
ABCB1, ACTL6A, ADAMTS9, ADARB1, ADCY2, ADD2, ADIPOR2, AFF4, AHCYL1, AHDC1, AKAP10, ALG1, ANKRD17, ANKRD24, ANKS1B, AP1G1, AP3D1, APPL1, ARHGAP32, ARHGAP5, ARHGEF12, ARHGEF17, ARID1A, ARID2, ARID4B,
ARL8B, ARPC4-TTLL3, ASH1L, ASRGL1, ATF7IP, ATL2, ATOX1, ATP2B1, ATP5MK, ATRNL1, B3GALT1, BAIAP2, BCHE, BIRC6, BMAL2, BRINP2, BTRC, CADPS, CAMK4, CAMSAP2, CAP2, CAPN15, CAPZB, CASK, CCDC88A,
CD47, CDH11, CDK14, CELF1, CENPC, CHDH, CHIC2, CLASP2, CNKSR2, CNNM2, CNOT2, CNOT7, CNTN1, CNTNAP5, COL1A2, CREB1, CRIM1, CSRNP3, CUL2, CWC22, CYP20A1, CYP2R1, DCAF1, DDOST, DDR1,
DDX52, DENND1A, DENND5A, DHCR24, DHX15, DIP2B, DLG1, DMXL2, DNAJA2, DNAJC13, DOCK4, DOCK7, DPP6, EDRF1, EFR3A, EGFL7, EID1, EIF5, ELK1, ENO2, ENSG00000276418, ENSG00000285901, ENSG00000286001, ERC1, ERC2,
EXOC2, FAM193B, FAM204A, FARP1, FBXO38, FBXW8, FEM1C, FGFR2, FHDC1, FLT1, FMNL2, FMR1, FNIP1, FRAS1, FUT9, GARNL3, GATD1, GDAP2, GDE1, GGT7, GLCE, GNAI2, GNG5B, GPHN, GPN1,
GPSM1, GRM7, GUCY1A1, GULP1, HCLS1, HEPACAM, HERC1, HIPK3, IFI6, IFT74, IL12RB2, IL15RA, INTS2, IPO8, IRF2BP2, ITGB8, ITPRIPL2, IVD, IVNS1ABP, KCNAB3, KCNC2, KCNH2, KCTD12, KDR, KIAA1549L,
KIF21A, KIF5B, KLF9, KLHL2, KLHL32, KLHL36, KPNA3, KPNA4, KSR2, LAMC1, LEMD3, LNPEP, LONP2, LOX, LPAR1, LRMDA, LRP1, LRP1B, LRRN1, LSM14A, MADD, MAGEE1, MAGI3, MAGT1, MAP3K11,
MAPK9, MED15, MED24, MEF2A, MFN1, MINDY3, MKLN1, MKRN1, MRPS23, MTMR12, MYCBP2, MYLIP, MYT1L, NALF1, NARS2, NCKAP1, NEGR1, NEK7, NFX1, NLGN1, NLGN3, NOC2L, NOS1, NPAS2, NRIP2,
NSD1, NTRK2, NUDT3, NUDT9, NUMB, OGA, OSBPL2, OSBPL3, OSBPL6, OSBPL9, OXR1, PALS1, PANK3, PCDH19, PCGF5, PCNX3, PDK3, PDS5B, PGK1, PHC3, PHF10, PHRF1, PIP4K2B, PLEKHA1, PLXNA2,
PPM1L, PPP1R8, PRMT2IP, PRNP, PRRC2A, PRSS3, PSEN1, PTAR1, PTPRD, RAB28, RAB3GAP2, RANBP9, RAP2C, RASA3, RASSF1, RBBP4, RBM27, RBM27-POU4F3, RCAN2, RCOR3, RELN, RLIM, RNF13, RNF14, ROBO1,
RORB, RPAP2, RPS10-NUDT3, RPS6KA3, SASH1, SBDS, SBNO1, SCG2, SCN1A, SDHA, SDHC, SEC24D, SEC61A2, SEC63, SEH1L, SELENBP1, SERPINI1, SEZ6, SF3B1, SFT2D2, SKP2, SLC25A46, SLC38A1, SLC4A4, SLC5A6,
SLITRK2, SLITRK3, SMARCA2, SMIM15, SMNDC1, SNX14, SNX2, SOAT1, SPAG9, SPRED2, SPRY2, SPTBN1, SRCAP, SRRM2, SSTR4, STAT3, STAT6, STAU2, STEAP1, STIP1, STX4, STXBP1, SUPT5H, SURF6, SVEP1,
SYT11, SYT16, TAB2, TACC1, TARDBP, TCERG1, TGFBR2, TIAM1, TIMM13, TMBIM4, TMCO1, TMEM14C, TMEM245, TMEM47, TMEM87A, TMEM9B, TNFRSF10A, TNRC6C, TOP2B, TPR, TRAPPC13, TRIM2, TRIM68, TRPM7, TSHZ2,
TSPAN7, TTBK2, TTLL11, UBA1, UBE2A, UBE2D1, UBE2D3, UBE2J1, UBN2, UBXN7, UCK2, ULK2, USP33, USP46, USP48, VEZF1, VEZT, VPS26B, VPS53, VSIR, WAC, WASF2, WDFY3, WDHD1, WDR44,
WDR47, WNK1, WWC2, XPNPEP3, XRCC5, XRN1, YTHDF3, ZC3H7B, ZDHHC14, ZDHHC9, ZEB2, ZFX, ZFYVE9, ZMYM3, ZMYM4, ZNF385D, ZNF426, ZNF555, ZNF608, ZNF706, ZNF780A

Targets supported by HITS-CLIP, PAR-CLIP (15):
- AKT3 (AKT serine/threonine kinase 3)
- AP3B1 (adaptor related protein complex 3 subunit beta 1)
- CCND2 (cyclin D2)
- CTTNBP2NL (CTTNBP2 N-terminal like)
- DYRK2 (dual specificity tyrosine phosphorylation regulated kinase 2)
- EPHA4 (EPH receptor A4)
- MSL1 (MSL complex subunit 1)
- NUFIP2 (nuclear FMR1 interacting protein 2)
- PEA15 (proliferation and apoptosis adaptor protein 15)
- PRPF8 (pre-mRNA processing factor 8)
- RC3H2 (ring finger and CCCH-type domains 2)
- SEC24B (SEC24 homolog B, COPII component)
- TMTC2 (transmembrane O-mannosyltransferase targeting cadherins 2)
- TTC19 (tetratricopeptide repeat domain 19)
- ZFAND3 (zinc finger AN1-type containing 3)

Targets supported by PAR-CLIP (192):
AAK1, AASDHPPT, ABHD17B, ACACA, AICDA, AP1M1, APBB1, ARAP2, ARFGEF2, ARL10, ARPC3, ARPC5L, ASCC3, ATF7, ATG12, B2M, BACH1, BAX, BAZ2A, BRAF, BRD4, BRPF3, CACNA2D4, CAMSAP1, CAND1,
CCAR1, CDC50A, CDC73, CDK6, CDKN1A, CEP57, CHAMP1, CHD9, CHI3L2, CIP2A, COPS2, CPEB2, CREBRF, CRTC2, CSE1L, DCK, DCP2, DDX3X, DDX60, DHDDS, DMD, EGLN3, EIF2AK3, ENTPD7, ETF1,
FARSB, FCMR, FOXO1, FRMD8, GPD2, GTPBP2, H1-2, H1-3, HIVEP1, INO80D, JUN, KAT6A, KCMF1, KDM4A, KIF20A, KIF3B, KIF4B, LMNB1, LNPK, LOC114841035, LY75, MACC1, MAML1, MAP7D1, MAPK1,
MAPKAP1, MARCKS, MASTL, MED13, MED28, MEF2C, MEX3B, MID1IP1, MMD, MRFAP1, MSN, MTHFD2, NAPEPLD, NAXD, NBR1, NCOA3, NEMF, NFAT5, NFKB1, NFKBIE, NHLRC2, NOL9, NSD2, NSUN4, NUP160,
NUP188, OSBP2, OSBPL7, OTUD1, PABPC1, PATL1, PCM1, PDHB, PFKM, PICALM, PKIA, PLCG2, PLPP6, PNMA8A, PPARGC1B, PPP1R12A, PPP2CB, PPP2R1B, PRKD2, PSIP1, PTPN11, PWP1, QARS1, RAB30, RAC2,
RBM47, RC3H1, RDX, RELCH, RFC5, RIC1, RITA1, RNF111, RNF213, RPS27L, RSF1, RUBCN, SEC11C, SET, SKIL, SLC16A6, SLC2A13, SLK, SMAD4, SMARCD1, SNRNP27, SNRNP48, SP1, SPIN1, STAM2,
STAT1, STAU1, STING1, STK38L, TAB3, TACR2, TAF9, TICAM1, TKT, TLCD3A, TM6SF1, TMPO, TNFRSF10B, TOB2, TRIM71, TRIO, TSPAN12, TSPAN31, TSPYL1, TWSG1, U2SURP, UBE2E2, UBE3A, UHMK1, USP22,
VAPB, VKORC1L1, VMA21, VMP1, VPS35, WDR13, WDR76, XPO6, YME1L1, ZBED8L, ZBTB4, ZCCHC14, ZCCHC3, ZFP36L1, ZFP36L2, ZNF217, ZNF284
